# cholate 7-alpha-dehydrogenase (NAD+) activity

Organism: Pseudomonas aeruginosa PAO1
Source: Gene Ontology annotations
Aspect: molecular function
Evidence codes: IBA biological aspect of ancestor

Catalysis of the reaction: cholate + NAD+ = -3alpha,12-alpha-dihydroxy-7-oxo--5beta-cholanate + H+ + NADH.

Genes annotated directly (1):
- rhlG (3-oxoacyl-ACP reductase): enables, IBA

Identifier: GO:0008709
Parent terms: is a steroid dehydrogenase activity, acting on the CH-OH group of donors, NAD or NADP as acceptor
